ZNF460 (zinc finger protein 460)
Homo sapiens, ChEA3, GTEx co-expression library

Content: the 300 genes whose expression follows the factor's most closely across GTEx samples

Co-expressed genes (300):
SMG1P3 ZNF805 SMG1P1 SMNDC1 PATL1 REL EBLN2 RBM15 NUP153 ZBTB21 SLC16A1-AS1 SNORA27 OCLM ALMS1-IT1 SPTY2D1 GNL3L PVT1 SMG1P5 NOCT SCAF11 NFKB1 HELB GABPB1 CDKAL1 MCPH1
SNORA48 NAA15 SNORA64 ARL5B SNORA1 ZNF543 CHD1 SDE2 NPAT ZNF654 PRPF18 USP37 SNORA18 MAPK1IP1L SRFBP1 RNF122 TEC SMN1 DENND4A TDG RLF PINX1 TNFAIP3 TRAPPC2B SLC60A2
CCDC59 VRK2 ALG10B NFIL3 ZNF26 PNRC1 ZNF383 POLR3D CCNT1 NCOA3 OTULIN SNORA81 LNPEP WDR43 ABCB7 SNORD10 OXSR1 SRSF10 TAF4B SNHG15 DDX21 PPAN KRR1 NOP58 SEC24A
GTPBP4 HIVEP1 ZNF81 ATAD2B PDK1 RBM27 TRAF6 HUS1 SNORA62 MIMS1 PRICKLE3 ATF1 ZNF267 PRPF4 RIC1 ECD ZNF17 NOC3L GNL2 STX17 ZCCHC7 ZNF84 NOP14 PMAIP1 ZC3H12C
LIMS1-AS1 AGO2 UBE2D3 RNF169 PPRC1 ZNF264 SNORA4 WDFY1 AFG2A SNORA71C CBFB RSL1D1 ASH1L-AS1 MASTL ZNF850 LIMS1 MALT1 ALG10 UBR5 TTF2 NXT1 SMYD4 SMG1P6 MYNN BLOC1S5
TGS1 ALKBH1 CD40 MED6 RIOK1 SNORA63 MAFF RAB21 SINHCAF TNFSF9 NAF1 ZNF548 ENTPD1-AS1 DNTTIP2 ZUP1 PCBP1 CTDSPL2 CCNK LINC00630 ARHGAP17 EOLA1 CD80 WDPCP RNF111 SNORD21
ANAPC1 ANKRD33B CEBPZ WHAMM NR3C1 ZNF878 MAP3K20-AS1 PUS7 UBL7-DT UCK2 POLA1 DPH6 EOLA2 NT5C3A SLC71A3P NFKB2 RAB3GAP2 DDX59 WDR4 LY75 KCTD20 NUP58 KTN1-AS1 BYSL CDK2
CD70 GNA13 NFKBIE HAUS2 CWC22 NOL10 NOM1 RLIM RBM12B P4HA1 DUSP2 WDR89 SNORA63B TYW1 NAA25 ZBTB2 ATXN7 ZNF852 ZNF141 TIMM8A TIMM23B RNMT RBM7 RBM12 UTP15
YME1L1 SLC15A4 RINT1 MRE11 TAS2R31 SEC24B MEMO1 SLAMF1 G3BP1 LSM12 NOP16 SCAF4 IPMK ZNF808 NR2C2 MAK16 MKLN1 SNORD46 ZNF749 IKZF3 VTI1A GET4 SNORA21 P2RY10 PUM3
ZNF800 IL21R CD226 NUTM2B-AS1 PGK1 CD274 RALGAPA1P1 LDHA SLC7A6OS CD48 ANAPC10 POLR1E ZNF410 FYTTD1 GUSBP2 HAT1 BACH1 OTUD6B ZMYM5 SERBP1 SCARNA9 ZNF526 NOLC1 SNORA52 TNFRSF8
IKZF2 ZNF227 GNL3 CDKN1A PGGT1B NUFIP1 NAT10 INTS12 ZNF256 WDR36 RPF2 CLEC17A TIPARP SLAMF7 SNORD94 RB1 DCUN1D5 ZNF586 XRN1 IRAK2 GEMIN2 PIGA SIAH1 TAMM41 ZNF292
TNF CYREN AFG2B YARS2 PPTC7 ZNF891 BRD4 ZNF597 NSMCE2 SHPRH SNORA71A FAM133B TIFA RIPK2 HMGXB4 TMA16 RPIA RO60 EIF4A3 BCL2L12 WAPL SCARNA12 DHX37 FAS POLR1H
